Organism: Homo sapiens
Source: Harmonizome dataset Reactome Pathways 2024
Set type: pathway
Association: protein-pathway associations from curated pathways
Measurement: association by literature curation

Genes (108):
AAAS, ADAT1, ADAT2, ADAT3, ALKBH8, CDKAL1, CLP1, CPSF1, CPSF4, CSTF2, CTU1, CTU2, DDX1, DUS2, ELAC2, EPRS1, FTSJ1, GTPBP3, HSD17B10, LAGE3, LCMT2, METTL1, MTO1, NDC1, NSUN2,
NSUN6, NUP107, NUP133, NUP153, NUP155, NUP160, NUP188, NUP205, NUP210, NUP214, NUP35, NUP37, NUP42, NUP43, NUP50, NUP54, NUP58, NUP62, NUP85, NUP88, NUP93, NUP98, OSGEP, POM121, POM121C,
POP1, POP4, POP5, POP7, PRORP, PUS1, PUS3, PUS7, QTRT1, QTRT2, RAE1, RAN, RANBP2, RPP14, RPP21, RPP25, RPP30, RPP38, RPP40, RTCB, RTRAF, SEC13, SEH1L, THADA, THG1L,
TP53RK, TPR, TPRKB, TRDMT1, TRIT1, TRMT1, TRMT10A, TRMT10C, TRMT11, TRMT112, TRMT13, TRMT44, TRMT5, TRMT6, TRMT61A, TRMT61B, TRMT9B, TRMU, TRNT1, TSEN15, TSEN2, TSEN34, TSEN54, TSLIG1, TSLIG2,
TSLIG3B, TYW1, TYW2, TYW3, TYW5, URM1, WDR4, XPOT

Gene set: tRNA processing
The process in which a pre-tRNA molecule is converted to a mature tRNA, ready for addition of an aminoacyl group. (Gene Ontology, GO_0008033)
Link: https://reactome.org/PathwayBrowser/#/R-HSA-72306
